Organism: Homo sapiens
Source: DIANA-TarBase v9 (part 2 of 5)

Targets supported by HITS-CLIP, Luciferase Reporter Assay, Microarrays, Other, PAR-CLIP, RNA-Seq, pSILAC, qCLASH (1):
- ARL2 (ARF like GTPase 2)

Targets supported by HITS-CLIP, Luciferase Reporter Assay, Microarrays, PAR-CLIP (1):
- HMGA1 (high mobility group AT-hook 1)

Targets supported by HITS-CLIP, Luciferase Reporter Assay, Microarrays, PAR-CLIP, RNA-Seq (2):
- FGFR1 (fibroblast growth factor receptor 1)
- CCND3 (cyclin D3)

Targets supported by HITS-CLIP, Luciferase Reporter Assay, Microarrays, PAR-CLIP, RNA-Seq, Western Blot, qCLASH, qPCR (1):
CHUK

Targets supported by HITS-CLIP, Luciferase Reporter Assay, Microarrays, PAR-CLIP, RNA-Seq, Western Blot, qPCR (1):
- MAP7 (microtubule associated protein 7)

Targets supported by HITS-CLIP, Luciferase Reporter Assay, Microarrays, PAR-CLIP, RNA-Seq, qCLASH (3):
CCND1, CDK6, CDS2

Targets supported by HITS-CLIP, Luciferase Reporter Assay, Microarrays, PAR-CLIP, Western Blot, qCLASH, qPCR (2):
- PRDM4 (PR/SET domain 4)
- VEGFA (vascular endothelial growth factor A)

Targets supported by HITS-CLIP, Luciferase Reporter Assay, Microarrays, PAR-CLIP, qCLASH (2):
- CCNE1 (cyclin E1)
- WEE1 (WEE1 G2 checkpoint kinase)

Targets supported by HITS-CLIP, Luciferase Reporter Assay, PAR-CLIP (3):
- KRAS (KRas proto-oncogene, GTPase)
- PPM1D (protein phosphatase, Mg2+/Mn2+ dependent 1D)
- RAF1 (Raf-1 proto-oncogene, serine/threonine kinase)

Targets supported by HITS-CLIP, Luciferase Reporter Assay, PAR-CLIP, Western Blot (1):
AKT3

Targets supported by HITS-CLIP, Luciferase Reporter Assay, PAR-CLIP, Western Blot, qPCR (1):
NCOR2

Targets supported by HITS-CLIP, Luciferase Reporter Assay, PAR-CLIP, qCLASH (3):
IGF1R, HMGA2, PURA

Targets supported by HITS-CLIP, Microarrays (370):
A2M, ABCA1, ABCB1, ABCG1, ACIN1, ACSL1, ADGRD1, ADGRL2, AFAP1L1, AK7, AKTIP, ALDH1A1, ALDH1B1, ANKRD1, ANOS1, AOPEP, AOX1, AP1AR, AP1S2, APBB2, APOO, ARHGEF28, ARHGEF9, ARMCX1, ARPC1A,
ASAP1, ATOSB, ATP10D, ATP6V0C, ATXN7L2, AURKA, BAZ1A, BCL2L13, BIRC2, BIRC3, BLM, BNIP2, BRCA1, BTG1, BUB1B, C14orf119, C6orf136, CACNB4, CAPRIN2, CCDC18, CCDC68, CCL2, CD109, CDC45, CDH12,
CDH7, CDK5, CDX2, CDYL, CENPK, CENPL, CENPN, CENPU, CEP135, CEP152, CEP43, CHAF1B, CHML, CHMP1B, CHRNA5, CLCN4, CLIP4, CLTA, COCH, COL5A1, COQ6, CPAP, CRELD1, CSNK1G3, CUL5,
CWC22, CWC27, CYP24A1, CZIB, DAAM1, DCLRE1B, DDX10, DDX18, DENND4C, DENND5A, DEPDC1, DHRS7, DHRS7B, DIAPH2, DIRAS3, DNA2, DNAJC14, DNER, ECHDC1, EEA1, EEF1AKMT2, EEF1AKMT3, EFEMP1, EFL1, ELN,
EME1, ENG, EPB41L2, EPHA6, ERCC8, ERMP1, EXOC1, FAAP24, FAIM2, FANCE, FANCI, FAT4, FBLN5, FBXO32, FER, FERRY3, FGD6, FGG, FHL1, FKBP5, FN3KRP, FOLR1, FRMD6, FRYL, G2E3,
GABBR2, GABRA1, GABRB1, GADD45G, GAS1, GHDC, GJB1, GLCE, GLUD2, GMPR2, GOLGA5, GRAMD2B, GRB7, GRHPR, GTF2B, GUCY1A1, GUCY1B1, H1-5, H2BC11, H2BC3, H2BC6, H4C9, HERC4, HHIP, HIGD2A,
HMMR, HSD3B7, HSF2, IFIH1, IFIT2, IFT57, IKZF2, IL15, INA, INO80B, INSIG2, IQGAP2, JAK2, KCNG3, KCNK2, KCNMA1, KIF4A, KLF3, KLHL7, KLHL9, KNTC1, KRIT1, KRT38, LHPP, LIFR,
LIPT1, LMBR1, LOX, LRFN5, LRRC49, LYSMD3, MAL2, MAP3K2, MBOAT1, ME2, ME3, MED23, MET, MFSD8, MINDY3, MIS18BP1, MLLT3, MPDZ, MRPL50, MST1R, MTBP, MTIF2, NADK, NCAM1, NCAPG2,
NCOA7, NEK7, NEMP1, NFKB1, NID2, NIPA1, NNT, NOG, NOLC1, NONO, NOP58, NOVA1, NYAP2, OGFRL1, ORC3, OSBPL8, OSCP1, OSGIN2, OSMR, OSTF1, OXCT1, PACRGL, PALS1, PARP4, PARPBP,
PAXBP1, PCDHGA1, PDE10A, PDE3A, PDGFC, PLAA, PLCB4, PLCE1, PLXNB3, PNISR, PNPT1, PNRC1, POLQ, PPARG, PPIP5K2, PPP4R3A, PRDM13, PRELID3B, PREPL, PRICKLE3, PRKAB1, PRKACB, PRMT6, PRP4K, PRRG1,
PRRG2, PRUNE2, PSMD14, PTP4A1, PTPRB, PTPRE, PTPRO, PTPRR, PTPRZ1, PUS7L, PYROXD1, RAB2B, RAB9A, RABEP1, RAD17, RAD51AP1, RAPGEF6, RASA3, RBM15, REEP1, RELA, RFX3, RLF, RLIM, RMI1,
RNF146, RNF24, RNGTT, RPAP3, RPE, RPP25, SDCBP, SEC62, SEMA3D, SEPTIN10, SEPTIN7, SERINC1, SERPINB8, SERPINI1, SKP2, SLC12A6, SLC1A1, SLC22A4, SLC30A5, SLC6A7, SLC7A8, SLC9D1, SLITRK4, SMARCA2, SMARCD1,
SMC6, SMCHD1, SNAPC3, SORBS3, SOX13, SOX9, SPRY3, SQOR, STAM2, STARD8, SVIL, TAF12, TANK, TASOR, TBC1D19, TBC1D4, TCAIM, TEAD2, TENT4B, TGFBR3, THOC1, THSD7A, TMEM131L, TMEM51, TMEM9B,
TMX1, TOGARAM1, TPK1, TPP1, TRAPPC11, TRHDE, TRIP13, TSPAN7, TUBG1, TYMS, TYW1, UBE2G1, UBE2N, UBLCP1, UCHL5, USP1, USP8, VAMP3, VAMP4, VAMP7, VLDLR, VPS33B, VPS50, VWA5A, WDR35,
WDR5B, WNT5B, WNT7A, WRN, XK, XRCC4, YAF2, ZBTB1, ZBTB9, ZC3H13, ZDHHC6, ZFP36L2, ZMYM1, ZNF10, ZNF341, ZNF416, ZNF507, ZNF532, ZNF580, ZNF780A

Targets supported by HITS-CLIP, Microarrays, PAR-CLIP (360):
ABCA3, ABCE1, ABHD17B, ABHD2, ABI1, ACLY, ACSL4, ADAM9, ADIPOR1, ADORA2B, AHCTF1, AKAP11, AKAP9, AKT1S1, ALKBH5, AMD1, ANGEL2, ANKIB1, ANKRD12, ANXA11, AP3B1, AR, ARFIP1, ARL5B, ASAH1,
ASF1B, ASH1L, ASXL2, ATF2, ATOSA, ATP6V1C1, B3GNT2, B3GNT3, BAZ2B, BCL7B, BDP1, BIRC5, BLVRB, BRD10, BRIX1, C3, CALU, CAMK4, CAMSAP2, CANX, CAPNS1, CCDC127, CD164, CD59, CD9,
CDC42, CDC42SE2, CDC50A, CDCA2, CDCP1, CEBPZ, CELF2, CENPB, CENPI, CENPT, CEP350, CEP55, CEP85, CFAP68, CHD1, CHD9, CHIC2, CITED2, CLCN3, CLINT1, CLOCK, CNOT1, CNOT8, COG5, CORO1C,
CPA4, CPNE3, CPSF7, CSE1L, CSNK2A1, CTNNA1, CUL2, CUL4B, DCHS1, DDHD2, DDX17, DEDD, DGKA, DIMT1, DISP1, DNAJC18, DPP8, DPYSL3, DST, DUS4L, DUSP3, EDIL3, EDRF1, ELK3, ELOVL6,
EPB41L1, EPHA7, ERCC6, ERGIC2, EXD2, F2RL1, FAM76A, FBXO8, FEM1C, FKBP1B, FKBP8, FLOT1, FOXN2, FST, GALNT1, GBF1, GDI2, GEN1, GFM2, GHITM, GINS2, GJA1, GLCCI1, GLOD4, GOLGB1,
GPBP1L1, GPD2, GPR63, GSKIP, H1-3, HAUS3, HMBOX1, HNRNPF, HR, HSP90AB1, IER2, IGFBP4, IKBKB, IL6ST, IQGAP3, IRF9, JUP, KANK1, KATNAL1, KBTBD2, KBTBD4, KIF11, KIF18A, KIF1B, KIF20B,
KIF21A, KIFAP3, KLHL11, KLHL15, KNL1, KNSTRN, KTN1, LAP3, LCOR, LPCAT4, LRIF1, LUC7L3, LURAP1L, MAMLD1, MAPKAPK2, MAPKAPK5, MAPRE1, MBNL2, MCM3, MCM5, MCM7, MED11, MELK, MGLL, MIER3,
MKLN1, MLLT10, MLPH, MMP3, MN1, MOB3B, MOB4, MOCS3, MPV17, MRPL2, MSH2, MTMR2, MTX3, MUC1, MYH9, NAB1, NCAPD3, NCDN, NETO2, NFIB, NFX1, NFYA, NIPBL, NMT1, NSD2,
NSUN4, NUCB1, NUP58, NUSAP1, ODAD3, OGA, OPA1, ORMDL1, OSBPL3, OTUD3, OXSM, P4HB, PAFAH2, PAK2, PATL1, PAX9, PCDH7, PCDH9, PCGF5, PCM1, PEG10, PEX13, PHF23, PIGO, PIK3CA,
PIP4P1, PIP4P2, PNN, PODXL, POLE3, POLR3F, PPFIBP1, PPIG, PPIH, PPTC7, PREP, PRKAG1, PRKCD, PRSS23, PTBP2, PTCH1, PTHLH, PTK2, PTPRF, PTX3, RAB35, RAB3B, RAB4B, RAD50, RALGAPB,
RANBP6, RBM25, RC3H2, RELT, RGMB, RHOA, RHOB, RIOK3, RIT1, RMDN3, RMND1, RNF19B, RNMT, ROCK1, RPP30, RPRD1A, RSPRY1, RUSC2, RXRB, S100A16, SACK1D, SACS, SAE1, SAT1, SBNO1,
SCAF1, SCAMP4, SCOC, SEC23IP, SELENOW, SEMA3C, SEMA6C, SEPTIN2, SERPINH1, SFMBT1, SHCBP1, SLC11A2, SLC16A14, SLC30A4, SLC35A3, SLC35E2B, SLC37A3, SLC39A13, SLC5A3, SLC9A6, SLTM, SMAD3, SMC5, SNRNP48, SNX3,
SNX5, SPRY2, SPRY4, SRCAP, SRGN, SRM, SRSF10, SS18, STAG1, STK38, STT3A, STX16, TAOK2, TBK1, TFAP2A, TFDP1, TFRC, TIAM1, TIMELESS, TM4SF1, TM9SF2, TMED8, TMEM100, TMEM203, TMEM205,
TMEM268, TNC, TOPORS, TPRA1, TRIM23, TRIP11, TRIQK, TSN, TSPAN9, TYW3, UBAP1, UBE2A, USP16, USP53, VEZT, VTA1, XKR8, XPO7, XRCC5, YIPF5, ZBTB33, ZBTB44, ZDHHC21, ZFAND5, ZFX,
ZNF121, ZNF185, ZNF267, ZNF423, ZNF436, ZNF585B, ZNF605, ZNF644, ZNFX1, ZSCAN22

Targets supported by HITS-CLIP, Microarrays, PAR-CLIP, RNA-Seq (78):
- ADISSP (adipose secreted signaling protein)
- AGPAT1 (1-acylglycerol-3-phosphate O-acyltransferase 1)
- AMER1 (APC membrane recruitment protein 1)
- AP2A1 (adaptor related protein complex 2 subunit alpha 1)
- ATF5 (activating transcription factor 5)
- ATP2B1 (ATPase plasma membrane Ca2+ transporting 1)
- BCL9 (BCL9 transcription coactivator)
- C11orf24 (chromosome 11 open reading frame 24)
- CDCA4 (cell division cycle associated 4)
- CDK17 (cyclin dependent kinase 17)
- CHPF (chondroitin polymerizing factor)
- CHPT1 (choline phosphotransferase 1)
- CNTNAP1 (contactin associated protein 1)
- CRYBG1 (crystallin beta-gamma domain containing 1)
- CYB561A3 (cytochrome b561 family member A3)
- DHX33 (DEAH-box helicase 33)
- DNAJC5 (DnaJ heat shock protein family (Hsp40) member C5)
- DPP9 (dipeptidyl peptidase 9)
- ENC1 (ectodermal-neural cortex 1)
- ENTPD4 (ectonucleoside triphosphate diphosphohydrolase 4)
- ENTPD6 (ectonucleoside triphosphate diphosphohydrolase 6)
- ERRFI1 (ERBB receptor feedback inhibitor 1)
- FAM89B (family with sequence similarity 89 member B)
- FHL2 (four and a half LIM domains 2)
- FNDC3B (fibronectin type III domain containing 3B)
- FURIN (furin, paired basic amino acid cleaving enzyme)
- GNG12 (G protein subunit gamma 12)
- GSTCD (glutathione S-transferase C-terminal domain containing)
- HAS2 (hyaluronan synthase 2)
- INPP1 (inositol polyphosphate-1-phosphatase)
- JOSD2 (Josephin domain containing 2)
- KIF3B (kinesin family member 3B)
- KLHDC8B (kelch domain containing 8B)
- MFAP3L (microfibril associated protein 3 like)
- MFSD12 (major facilitator superfamily domain containing 12)
- MPZL3 (myelin protein zero like 3)
- NAA15 (N-alpha-acetyltransferase 15, NatA auxiliary subunit)
- NACC2 (NACC family member 2)
- NRBP1 (nuclear receptor binding protein 1)
- ODC1 (ornithine decarboxylase 1)
- PAFAH1B1 (platelet activating factor acetylhydrolase 1b regulatory subunit 1)
- PEX12 (peroxisomal biogenesis factor 12)
- PFKFB4 (6-phosphofructo-2-kinase/fructose-2,6-biphosphatase 4)
- PLSCR4 (phospholipid scramblase 4)
- PNPLA6 (patatin like domain 6, lysophospholipase)
- PPP1R11 (protein phosphatase 1 regulatory inhibitor subunit 11)
- PPP6C (protein phosphatase 6 catalytic subunit)
- PRR11 (proline rich 11)
- RAB11FIP2 (RAB11 family interacting protein 2)
- RIPK4 (receptor interacting serine/threonine kinase 4)
- RPAP1 (RNA polymerase II associated protein 1)
- RPUSD1 (RNA pseudouridine synthase domain containing 1)
- SDC4 (syndecan 4)
- SETD3 (SET domain containing 3, actin N3(tau)-histidine methyltransferase)
- SGMS2 (sphingomyelin synthase 2)
- SINHCAF (SIN3-HDAC complex associated factor)
- SLC10A3 (solute carrier family 10 member 3)
- SLC2A3 (solute carrier family 2 member 3)
- SLC33A2 (solute carrier family 33 member 2)
- SLC35A4 (solute carrier family 35 member A4)
- SLC35C1 (solute carrier family 35 member C1)
- SLC41A2 (solute carrier family 41 member 2)
- SLC52A2 (solute carrier family 52 member 2)
- SLC5A6 (solute carrier family 5 member 6)
- SLC6A9 (solute carrier family 6 member 9)
- SLC7A2 (solute carrier family 7 member 2)
- SMPD1 (sphingomyelin phosphodiesterase 1)
- SOCS6 (suppressor of cytokine signaling 6)
- STC2 (stanniocalcin 2)
- STX1A (syntaxin 1A)
- TBC1D13 (TBC1 domain family member 13)
- TLK1 (tousled like kinase 1)
- TMEM184B (transmembrane protein 184B)
- TMEM245 (transmembrane protein 245)
- TMUB1 (transmembrane and ubiquitin like domain containing 1)
- VPS25 (vacuolar protein sorting 25 homolog)
- WWP1 (WW domain containing E3 ubiquitin protein ligase 1)
- ZHX1 (zinc fingers and homeoboxes 1)

Targets supported by HITS-CLIP, Microarrays, PAR-CLIP, RNA-Seq, pSILAC (16):
ASCC3, AURKB, G3BP2, IFRD2, LIN7C, LYPLA2, MFN2, PDLIM5, PON2, PPP2R1A, RANGAP1, RTN4, SLC25A22, SLC27A4, SPTBN2, TUBB

Targets supported by HITS-CLIP, Microarrays, PAR-CLIP, RNA-Seq, pSILAC, qCLASH (38):
- ADGRE5 (adhesion G protein-coupled receptor E5)
- ADSS2 (adenylosuccinate synthase 2)
- ARHGDIA (Rho GDP dissociation inhibitor alpha)
- BZW1 (basic leucine zipper and W2 domains 1)
- EIF4E (eukaryotic translation initiation factor 4E)
- GALNT7 (polypeptide N-acetylgalactosaminyltransferase 7)
- GARS1 (glycyl-tRNA synthetase 1)
- GFPT1 (glutamine--fructose-6-phosphate transaminase 1)
- HSP90AA1 (heat shock protein 90 alpha family class A member 1)
- KDSR (3-ketodihydrosphingosine reductase)
- KPNA3 (karyopherin subunit alpha 3)
- MCU (mitochondrial calcium uniporter)
- MMS19 (MMS19 cytosolic iron-sulfur assembly component)
- MRPL20 (mitochondrial ribosomal protein L20)
- MRPS2 (mitochondrial ribosomal protein S2)
- NAPG (NSF attachment protein gamma)
- NCAPD2 (non-SMC condensin I complex subunit D2)
- NIBAN2 (niban apoptosis regulator 2)
- PABPC4 (poly(A) binding protein cytoplasmic 4)
- PPIF (peptidylprolyl isomerase F)
- PTCD3 (pentatricopeptide repeat domain 3)
- RAB1A (RAB1A, member RAS oncogene family)
- RARS1 (arginyl-tRNA synthetase 1)
- SLC1A5 (solute carrier family 1 member 5)
- SLC7A5 (solute carrier family 7 member 5)
- SPCS3 (signal peptidase complex subunit 3)
- SPTLC1 (serine palmitoyltransferase long chain base subunit 1)
- SRPRA (SRP receptor subunit alpha)
- STIP1 (stress induced phosphoprotein 1)
- SYPL1 (synaptophysin like 1)
- TNFSF9 (TNF superfamily member 9)
- TNPO1 (transportin 1)
- TOMM34 (translocase of outer mitochondrial membrane 34)
- TUBB4B (tubulin beta 4B class IVb)
- VIM (vimentin)
- VTI1B (vesicle transport through interaction with t-SNAREs 1B)
- WBP11 (WW domain binding protein 11)
- WDR75 (WD repeat domain 75)

Targets supported by HITS-CLIP, Microarrays, PAR-CLIP, RNA-Seq, qCLASH (76):
SLC15A4, ZDHHC12, PRKACA, DESI1, FAM91A1, PPRC1, RAPGEF1, ENTREP3, SPRYD3, CDC25A, ZYX, SLC61A1, TMEM43, KIF5B, TARBP2, VEGFB, IL7R, ZNF622, CHAC1, MTPN, PHF19, CDC37L1, SOWAHC, SMYD5, SUCO,
USP25, KIF1C, JAG1, DEPDC1B, GLS, TPRG1L, SLIT2, TFPI2, ELL2, UBE4B, ARL8B, CDC27, YRDC, RPS6KA3, SMIM13, FGF2, USP14, PLPP1, ATXN7L3, CDV3, NFE2L1, FASN, FYRD1, SLC4A2, BCR,
ITGA2, UHMK1, IER3, ATG9A, SLC35D1, NR2F6, BTRC, SNRPC, DVL1, TMEM250, PDGFA, SERPINE1, WASHC4, THAP1, PDZD8, ANKRD52, ANLN, SMURF2, DCP2, IL11, TNFRSF21, LIPG, YWHAH, SPRED1, PHLDA1,
UBE2R2

Targets supported by HITS-CLIP, Microarrays, PAR-CLIP, pSILAC (21):
- CDC5L (cell division cycle 5 like)
- CENPF (centromere protein F)
- CPT1A (carnitine palmitoyltransferase 1A)
- HSPD1 (heat shock protein family D (Hsp60) member 1)
- KIF2A (kinesin family member 2A)
- L1CAM (L1 cell adhesion molecule)
- LAMC1 (laminin subunit gamma 1)
- MRRF (mitochondrial ribosome recycling factor)
- PRRC2C (proline rich coiled-coil 2C)
- PSME3 (proteasome activator subunit 3)
- PUM1 (pumilio RNA binding family member 1)
- RACGAP1 (Rac GTPase activating protein 1)
- RBM28 (RNA binding motif protein 28)
- RIF1 (replication timing regulatory factor 1)
- SLC29A1 (solute carrier family 29 member 1 (Augustine blood group))
- TFAP4 (transcription factor AP-4)
- TNFAIP2 (TNF alpha induced protein 2)
- TRMT10C (tRNA methyltransferase 10C, mitochondrial RNase P subunit)
- UTP15 (UTP15 small subunit processome component)
- UTP3 (UTP3 small subunit processome component)
- VMP1 (vacuole membrane protein 1)

Targets supported by HITS-CLIP, Microarrays, PAR-CLIP, pSILAC, qCLASH (40):
PA2G4, LARP4, NDUFAF4, MKI67, HSPA9, EML4, AGRN, HSPH1, PHIP, ANKRD17, SRPK1, NRP1, MRPS10, ALG2, RBMS1, UTP20, PDIA6, MACF1, CHORDC1, ATP6V1B2, PLRG1, METAP2, DLD, KIF14, LAMTOR3,
NFS1, CALR, SUCLA2, ATL2, GEMIN5, NAA25, SUPT16H, DNAJA1, PLEC, HNRNPDL, ATXN2L, LRPPRC, CDK9, EIF5B, ITGB4

Targets supported by HITS-CLIP, Microarrays, PAR-CLIP, qCLASH (219):
SPAG5, USP34, PAPPA, POLE, RIC1, RICTOR, ZBTB6, FKBP1A, LMNB1, ARFGEF1, NSMCE3, ANKRD28, RAC1, HSPA4, SMURF1, GNS, TGFBR2, ZCCHC14, SLC19A2, SMAD7, CREBL2, HCFC2, RASEF, SPEN, DYRK2,
MAPK1, SLC39A6, DR1, TRAM1, KLF7, RBM14, ZBTB41, CCNF, KITLG, CAVIN1, FLNB, JPH1, PRMT3, QSER1, BNC2, ARFGEF2, TMEM161B, H2BC21, TMED2, ATR, SETX, RRM2B, XRN2, FZD6, DNAJB14,
ADAM10, PLPP6, YWHAE, TTK, SENP2, SLC4A7, SERINC3, RSF1, UTP25, MIGA1, APPL2, FOS, TMX3, MATCAP2, LSR, NDC1, FOSL2, LMAN1, PPP1R18, TM9SF3, CAPRIN1, BRAF, U2SURP, PRPS1, REV3L,
HNRNPA1, PPP1R12A, EPHA4, GAN, RRM1, RANBP2, PTPN12, USO1, EIF1AX, NF1, SYDE1, SLMAP, EXOSC6, TMEM181, BUB1, ZC3H15, EIF3J, JKAMP, NARF, WAPL, TIMP2, ESYT2, MYOF, MAP3K7, EFHD2,
ESPL1, CDK8, UBA6, ACTR2, WDR36, ASPM, NOL6, SMC3, RAB8A, YKT6, UBQLN1, ZFP36L1, NUFIP2, MAP1S, NECTIN3, PCNX3, RRAGA, TGM2, TICRR, RNF217, E2F7, ANKRD50, EMC4, EGR1, ARRDC4,
FBN1, REL, RPS6KA4, GNA13, DSG2, ICE1, IPO8, MINK1, APH1A, LAMP2, ARF4, CALM1, GMFB, ARIH1, CDC42BPA, RRM2, SMARCAD1, PLEKHA3, TSPAN13, MED13, TOP2A, PHF3, GSR, SLC25A37, RTL6,
WDFY1, OXA1L, CCDC88C, UBTD1, FLII, CPEB4, AKIRIN1, KIRREL1, DNM1L, CIP2A, YAP1, TJP1, HMGB2, ALCAM, ATRX, HIF1A, NFKB2, LRRC58, ARHGAP5, PLK2, SGK1, EIF5A, PLXNA3, CDC7, UBR5,
DCBLD2, PXN, SEL1L, DOT1L, AASDHPPT, PTAR1, ZMPSTE24, PPP4R3B, SLC6A8, NUP205, CCDC85C, ARPP19, OGT, PABIR1, RPS6KB1, MAPK14, TLN1, MYBL1, UBE2Q1, IDE, TMEM185B, DUSP4, MYBL2, HYOU1, KIFC1,
RASA1, CLPX, VPS4A, NF2, FN1, WSB1, HAPSTR1, EXOC5, MYO5B, RAP1GDS1, GNAI3, IQGAP1, BTAF1, VPS13C, HNRNPA2B1, MAP2K1, BOD1L1, APLP2, FBXO28

Targets supported by HITS-CLIP, Microarrays, RNA-Seq (15):
ARHGAP18 ATF6 BMP2K CA12 EMP1 EPB41L4B KCTD16 LGR5 NECAP1 NT5DC3 OSTM1 PLXNA2 SEMA3F SHISAL1 UBASH3B

Targets supported by HITS-CLIP, Microarrays, RNA-Seq, Western Blot, qPCR (1):
TAB3

Targets supported by HITS-CLIP, Microarrays, RNA-Seq, pSILAC (8):
- CNOT7 (CCR4-NOT transcription complex subunit 7)
- IFRD1 (interferon related developmental regulator 1)
- IPO11 (importin 11)
- PANX1 (pannexin 1)
- RCL1 (RNA terminal phosphate cyclase like 1)
- SERPINE2 (serpin family E member 2)
- TMTC3 (transmembrane O-mannosyltransferase targeting cadherins 3)
- UBE2V1 (ubiquitin conjugating enzyme E2 V1)

Targets supported by HITS-CLIP, Microarrays, RNA-Seq, pSILAC, qCLASH (6):
MRPL1, TOR4A, CARD19, SRP72, CACNA2D1, SLC12A2

Targets supported by HITS-CLIP, Microarrays, RNA-Seq, qCLASH (7):
DENR, NT5E, GLUD1, INPP5A, MT2A, TMEM115, CYP2S1

Targets supported by HITS-CLIP, Microarrays, pSILAC (13):
AAAS, AGK, CKAP5, DNAJC2, HARS1, MICU2, NCAPG, OXNAD1, PVR, RAB30, SLC25A32, SLC38A1, UGDH

Targets supported by HITS-CLIP, Microarrays, pSILAC, qCLASH (8):
- DNTTIP2 (deoxynucleotidyltransferase terminal interacting protein 2)
- EGFR (epidermal growth factor receptor)
- EIF3A (eukaryotic translation initiation factor 3 subunit A)
- HSPA4L (heat shock protein family A (Hsp70) member 4 like)
- LAMB1 (laminin subunit beta 1)
- NARS2 (asparaginyl-tRNA synthetase 2, mitochondrial)
- NEMF (nuclear export mediator factor)
- NOC3L (NOC3 like DNA replication regulator)

Targets supported by HITS-CLIP, Microarrays, qCLASH (109):
- CLDN1 (claudin 1)
- SH3D19 (SH3 domain containing 19)
- RBM39 (RNA binding motif protein 39)
- BECN1 (beclin 1)
- CCNYL1 (cyclin Y like 1)
- KPNA5 (karyopherin subunit alpha 5)
- TRIM33 (tripartite motif containing 33)
- DTL (denticleless E3 ubiquitin protein ligase adapter)
- CCNA2 (cyclin A2)
- SAMD4A (sterile alpha motif domain containing 4A)
- RIN1 (Ras and Rab interactor 1)
- STYX (serine/threonine/tyrosine interacting protein)
- HSF1 (heat shock transcription factor 1)
- CFL2 (cofilin 2)
- FAF1 (Fas associated factor 1)
- ZFC3H1 (zinc finger C3H1-type containing)
- ITGA6 (integrin subunit alpha 6)
- USP47 (ubiquitin specific peptidase 47)
- POLR1F (RNA polymerase I subunit F)
- RAD51C (RAD51 paralog C)
- RAB11B (RAB11B, member RAS oncogene family)
- FERMT2 (FERM domain containing kindlin 2)
- PICALM (phosphatidylinositol binding clathrin assembly protein)
- UBE2H (ubiquitin conjugating enzyme E2 H)
- EIF2S3 (eukaryotic translation initiation factor 2 subunit gamma)
- VPS13A (vacuolar protein sorting 13 homolog A)
- FUBP1 (far upstream element binding protein 1)
- CCDC80 (coiled-coil domain containing 80)
- TBC1D2 (TBC1 domain family member 2)
- CKS1B (CDC28 protein kinase regulatory subunit 1B)
- PRDX3 (peroxiredoxin 3)
- SHISA2 (shisa family member 2)
- NFAT5 (nuclear factor of activated T cells 5)
- UTRN (utrophin)
- ANXA5 (annexin A5)
- NR1D2 (nuclear receptor subfamily 1 group D member 2)
- TRIO (trio Rho guanine nucleotide exchange factor)
- PDIA2 (protein disulfide isomerase family A member 2)
- TPR (translocated promoter region, nuclear basket protein)
- BIRC6 (baculoviral IAP repeat containing 6)
- MIA3 (MIA SH3 domain ER export factor 3)
- TMF1 (TATA element modulatory factor 1)
- GTF2I (general transcription factor IIi)
- UBXN6 (UBX domain protein 6)
- CDK16 (cyclin dependent kinase 16)
- PBX3 (PBX homeobox 3)
- CD46 (CD46 molecule)
- TMEM87B (transmembrane protein 87B)
- DUSP1 (dual specificity phosphatase 1)
- YWHAZ (tyrosine 3-monooxygenase/tryptophan 5-monooxygenase activation protein zeta)
- SNRNP40 (small nuclear ribonucleoprotein U5 subunit 40)
- AXL (AXL receptor tyrosine kinase)
- PIP5K1A (phosphatidylinositol-4-phosphate 5-kinase type 1 alpha)
- SCO1 (synthesis of cytochrome C oxidase 1)
- OXSR1 (oxidative stress responsive kinase 1)
- DKK3 (dickkopf Wnt signaling pathway inhibitor 3)
- LLGL1 (LLGL scribble cell polarity complex component 1)
- PSMD10 (proteasome 26S subunit, non-ATPase 10)
- ROCK2 (Rho associated coiled-coil containing protein kinase 2)
- ENAH (ENAH actin regulator)
- TYRO3 (TYRO3 protein tyrosine kinase)
- MMADHC (metabolism of cobalamin associated D)
- SETD2 (SET domain containing 2, histone lysine methyltransferase)
- H2BC7 (H2B clustered histone 7)
- DCAF17 (DDB1 and CUL4 associated factor 17)
- ADAMTS3 (ADAM metallopeptidase with thrombospondin type 1 motif 3)
- ROR1 (ROR family WNT receptor 1)
- SEPSECS (Sep (O-phosphoserine) tRNA:Sec (selenocysteine) tRNA synthase)
- PRKAG2 (protein kinase AMP-activated non-catalytic subunit gamma 2)
- KCNT2 (potassium sodium-activated channel subfamily T member 2)
- MKRN2 (makorin ring finger protein 2)
- KLF6 (KLF transcription factor 6)
- SLK (STE20 like kinase)
- CD99 (CD99 molecule (Xg blood group))
- ASAP2 (ArfGAP with SH3 domain, ankyrin repeat and PH domain 2)
- ADAMTS1 (ADAM metallopeptidase with thrombospondin type 1 motif 1)
- RSBN1 (round spermatid basic protein 1)
- POPDC1 (popeye domain cAMP effector 1)
- CTR9 (CTR9 component of Paf1/RNA polymerase II complex)
- IFT56 (intraflagellar transport 56)
- TM9SF4 (transmembrane 9 superfamily member 4)
- DLAT (dihydrolipoamide S-acetyltransferase)
- DOCK1 (dedicator of cytokinesis 1)
- THOC2 (THO complex subunit 2)
- DUSP5 (dual specificity phosphatase 5)
- ID1 (inhibitor of DNA binding 1)
- PEX3 (peroxisomal biogenesis factor 3)
- NKAP (NFKB activating protein)
- CCT2 (chaperonin containing TCP1 subunit 2)
- DCUN1D4 (defective in cullin neddylation 1 domain containing 4)
- SPTLC2 (serine palmitoyltransferase long chain base subunit 2)
- COPS2 (COP9 signalosome subunit 2)
- CCDC88A (coiled-coil and HOOK domain protein 88A)
- AGTPBP1 (ATP/GTP binding carboxypeptidase 1)
- DAPK1 (death associated protein kinase 1)
- TMEFF2 (transmembrane protein with EGF like and two follistatin like domains 2)
- MCM4 (minichromosome maintenance complex component 4)
- ITGA4 (integrin subunit alpha 4)
- AUH (AU RNA binding methylglutaconyl-CoA hydratase)
- THBS1 (thrombospondin 1)
- EDEM3 (ER degradation enhancing alpha-mannosidase like protein 3)
- RELCH (RAB11 binding and LisH domain, coiled-coil and HEAT repeat containing)

microRNA: hsa-miR-16-5p
